Organism: Xenopus laevis
Source: Alliance of Genome Resources disease annotations
Evidence codes: IEA electronic annotation

Associated genes (2):
- coa7.S (cytochrome c oxidase assembly factor 7 S homeolog): implicated via orthology, IEA based on COA7 (Hsa)
- coa7.L (cytochrome c oxidase assembly factor 7 L homeolog): implicated via orthology, IEA based on COA7 (Hsa)

Disease: autosomal recessive spinocerebellar ataxia with axonal neuropathy 3
An autosomal recessive cerebellar ataxia characterized by onset of slowly progressive axonal peripheral neuropathy in the first decade of life, evident in distal muscle weakness and atrophy and distal sensory impairment, followed by cerebellar ataxia and atrophy that has material basis in homozygous or compound heterozygous mutation in the COA7 gene on chromosome 1p32.3.
Identifier: DOID:0070465
Synonyms: COA7-RELATED CONDITION; SCAN3; spinocerebellar ataxia with axonal neuropathy 3; spinocerebellar ataxia with axonal neuropathy type 3
Parent terms: is a Autosomal Recessive Spinocerebellar Ataxia with Axonal Neuropathy
